# Enterocytes

Organism: Homo sapiens
Source: PanglaoDB
Organ: GI tract
Germ layer: Endoderm

Canonical markers (97):
- ABCC2 (ATP binding cassette subfamily C member 2)
- ABCG2 (ATP binding cassette subfamily G member 2 (JR blood group))
- ABCG5 (ATP binding cassette subfamily G member 5)
- ABCG8 (ATP binding cassette subfamily G member 8)
- ACSL5 (acyl-CoA synthetase long chain family member 5)
- ALDOB (aldolase, fructose-bisphosphate B)
- ALPI (alkaline phosphatase, intestinal)
- ANPEP (alanyl aminopeptidase, membrane)
- APOA1 (apolipoprotein A1)
- APOA4 (apolipoprotein A4)
- APOB (apolipoprotein B)
- APOBEC1 (apolipoprotein B mRNA editing enzyme catalytic subunit 1)
- APOC3 (apolipoprotein C3)
- AQP10 (aquaporin 10)
- AQP11 (aquaporin 11)
- AQP7 (aquaporin 7)
- AQP8 (aquaporin 8)
- BEST4 (bestrophin 4)
- CA1 (carbonic anhydrase 1)
- CBR1 (carbonyl reductase 1)
- CCL25 (C-C motif chemokine ligand 25)
- CD36 (CD36 molecule (CD36 blood group))
- CDH17 (cadherin 17)
- CLDN15 (claudin 15)
- CPS1 (carbamoyl-phosphate synthase 1)
- CREB3L3 (cAMP responsive element binding protein 3 like 3)
- CYBRD1 (cytochrome b reductase 1)
- CYP3A4 (cytochrome P450 family 3 subfamily A member 4)
- CYP3A7 (cytochrome P450 family 3 subfamily A member 7)
- DAB1 (DAB adaptor protein 1)
- DGAT1 (diacylglycerol O-acyltransferase 1)
- DGAT2 (diacylglycerol O-acyltransferase 2)
- DMBT1 (deleted in malignant brain tumors 1)
- DPP4 (dipeptidyl peptidase 4)
- EPHX2 (epoxide hydrolase 2)
- FABP1 (fatty acid binding protein 1)
- FABP2 (fatty acid binding protein 2)
- FABP6 (fatty acid binding protein 6)
- FAHD1 (FAH domain containing oxaloacetate decarboxylase 1)
- FLOT2 (flotillin 2)
- FUOM (fucose mutarotase)
- GATA4 (GATA binding protein 4)
- GFRA2 (GDNF family receptor alpha 2)
- GLS (glutaminase)
- GSTA1 (glutathione S-transferase alpha 1)
- GSTM3 (glutathione S-transferase mu 3)
- HMOX1 (heme oxygenase 1)
- ISX (intestine specific homeobox)
- KHK (ketohexokinase)
- KLF5 (KLF transcription factor 5)
- KRT20 (keratin 20)
- L1CAM (L1 cell adhesion molecule)
- LCT (lactase)
- LGALS2 (galectin 2)
- LYPD8 (LY6/PLAUR domain containing 8)
- MAOA (monoamine oxidase A)
- MEP1A (meprin A subunit alpha)
- MOGAT2 (monoacylglycerol O-acyltransferase 2)
- MTTP (microsomal triglyceride transfer protein)
- MYO1A (myosin IA)
- NLRP6 (NLR family pyrin domain containing 6)
- NPC1L1 (NPC1 like intracellular cholesterol transporter 1)
- NR1H4 (nuclear receptor subfamily 1 group H member 4)
- NR5A2 (nuclear receptor subfamily 5 group A member 2)
- OTC (ornithine transcarbamylase)
- PDZK1 (PDZ domain containing 1)
- PLIN2 (perilipin 2)
- PPARG (peroxisome proliferator activated receptor gamma)
- PRAP1 (proline rich acidic protein 1)
- RBP2 (retinol binding protein 2)
- REG3A (regenerating family member 3 alpha)
- RNF186 (ring finger protein 186)
- S100G (S100 calcium binding protein G)
- SI (sucrase-isomaltase)
- SLC10A2 (solute carrier family 10 member 2)
- SLC11A2 (solute carrier family 11 member 2)
- SLC15A1 (solute carrier family 15 member 1)
- SLC23A1 (solute carrier family 23 member 1)
- SLC26A3 (solute carrier family 26 member 3)
- SLC28A1 (solute carrier family 28 member 1)
- SLC28A2 (solute carrier family 28 member 2)
- SLC2A2 (solute carrier family 2 member 2)
- SLC2A5 (solute carrier family 2 member 5)
- SLC30A10 (solute carrier family 30 member 10)
- SLC39A5 (solute carrier family 39 member 5)
- SLC40A1 (solute carrier family 40 member 1)
- SLC51A (solute carrier family 51 member A)
- SLC51B (SLC51 subunit beta)
- SLC5A1 (solute carrier family 5 member 1)
- TM6SF2 (transmembrane 6 superfamily member 2)
- TREH (trehalase)
- TRPM6 (transient receptor potential cation channel subfamily M member 6)
- TTC7A (tetratricopeptide repeat domain 7A)
- UGT2B17 (UDP glucuronosyltransferase family 2 member B17)
- VDR (vitamin D receptor)
- VIL1 (villin 1)
- VNN1 (vanin 1)

Other markers (45):
ABHD11, AQP1, ART3, ASCL2, ASPN, CASP6, CD55, CDC42EP5, CDH19, CDO1, CDX1, CDX2, CEACAM1, COL18A1, COL20A1, CTRB1, DEGS2, EHF, ELF3, FBP2, FERMT1, G0S2, GULP1, HNF4A, KRTCAP3,
MUC13, NKD2, PDHA1, PHGR1, PLIN3, PMEPA1, PPP1R14D, PRR15L, PRSS2, RGMB, SDSL, SLC26A2, SLC35F1, SLC52A1, SMOC2, SOX10, SPON2, TM4SF5, TMC4, TMEM45B
